macrocytic anemia
Rattus norvegicus, Rat Genome Database, Mammalian Phenotype annotations

deficiency of red blood cells in which the remaining circulating erythrocyte corpuscular volume is larger than normal; most commonly due to megaloblastic anemia, or a deficiency of either vitamin B12 or folic acid

Identifier: MP:0002811
Synonyms: macrocytic anaemia
Parent terms: is a anemia

Genes whose perturbation gives this phenotype (1):
- Kit (KIT proto-oncogene receptor tyrosine kinase): PMID:1912576
